Organism: Homo sapiens
Source: miEAA, NPInter precursor

microRNAs (4):
- hsa-mir-137
- hsa-mir-181c
- hsa-mir-181d
- hsa-mir-32

microRNA set: RP11-46C20.1
